Curated Gene Ontology annotations of one organism
Evidence codes: ISS sequence or structural similarity

mitochondrial inner membrane (cellular component, GO:0005743)
- MT-CYB (Cytochrome b): located in, ISS

Organism: Akodon dolores
